Organism: Homo sapiens
Source: Harmonizome dataset DisGeNET Gene-Disease Associations
Set type: disease
Association: gene-disease associations curated from genetic association studies
Measurement: genetic association by data aggregation from genome-wide association and other genetic association studies

Genes (16):
ANP32B, CCL13, CCL20, CCL8, CX3CL1, CXCL10, CXCL13, CXCL16, EBI3, IL11, IL18R1, NOD2, TNF, TNFSF12, TNFSF12-TNFSF13, TNFSF13

Gene set: Granulomatous Uveitis
Link: https://www.disgenet.org/browser/0/1/0/C0750046
